Kpna3
Mus musculus, miEAA, miRTarBase mature

microRNAs (2):
- mmu-miR-15a-5p
- mmu-miR-30e-5p
